Organism: Danio rerio
Source: Alliance of Genome Resources disease annotations
Evidence codes: IEA electronic annotation

Associated genes (10):
- cdh1 (cadherin 1, type 1, E-cadherin (epithelial)): implicated via orthology, IEA based on CDH1 (Hsa)
- itgb1a (integrin subunit beta 1a): implicated via orthology, IEA based on mys (Dme)
- itgb1b (integrin subunit beta 1b): implicated via orthology, IEA based on mys (Dme)
- itgb1b.1 (integrin, beta 1b.1): implicated via orthology, IEA based on mys (Dme)
- itgb1b.2 (integrin, beta 1b.2): implicated via orthology, IEA based on mys (Dme)
- itgb3a (integrin subunit beta 3a): implicated via orthology, IEA based on mys (Dme)
- itgb3b (integrin subunit beta 3b): implicated via orthology, IEA based on mys (Dme)
- itgb5 (integrin subunit beta 5): implicated via orthology, IEA based on mys (Dme)
- itgb6 (integrin subunit beta 6): implicated via orthology, IEA based on mys (Dme)
- si:dkey-30c15.12 (si:dkey-30c15.12): implicated via orthology, IEA based on CDH1 (Hsa)

Disease: gastric diffuse adenocarcinoma
A gastric adenocarcinoma that is characterized by the presence of a diffuse infiltrate, composed of individual adenocarcinoma cells or groups of adenocarcinoma cells in a fibrous or mucoid stroma.
Identifier: DOID:6217
Synonyms: adenocarcinoma of linitis plastica type; diffuse type adenocarcinoma; diffuse type carcinoma
Parent terms: is a gastric adenocarcinoma
